Organism: Rattus norvegicus
Source: Rat Genome Database disease ontology annotations
Evidence codes: ISO sequence orthology

Genes annotated directly (1):
- Btk (Bruton tyrosine kinase): ISO from CTD; ISO from OMIM; ISO from ClinVar PMID:10196129

Disease: isolated growth hormone deficiency type III
An isolated growth hormone deficiency characterized by dwarfism, variable occurence of hypogammaglobulinemia, and a generally good response to growth hormone therapy that has material basis in mutation in the BTK gene on chromosome Xq22.1.
Identifier: DOID:0060875
Synonyms: congenital IGHD type III; congenital isolated GH deficiency type III; congenital isolated growth hormone deficiency type III; Fleisher syndrome; Growth Hormone Deficiency with Hypogammaglobulinemia; Hypogammaglobulinemia and Isolated Growth Hormone Deficiency, X-Linked
Parent terms: is a isolated growth hormone deficiency; is a X-linked recessive disease; is a agammaglobulinemia
